FOXA3 (forkhead box A3) (part 3 of 3)
Homo sapiens, GTRD 20.06

Method: at least one ChIP-seq meta-cluster of the factor in the promoter, -1000 to +100 bp from the transcription start site

Bound genes, continued:
AL365356.4, ZNF484, ZC3HAV1, TNRC18, C12orf43, C4BPA, CNBP, MAGOH-DT, RFK, LRRC8E, ARID2, TMEM82, CES2, CDIPT, PDCD4, SRI, RFC5, MED27, LOC105377261, ELP3, ZNF202, KLRG1, DNAAF1, RPL35AP17, ATXN1L,
HELB, H2BC14, NABP2, AC105429.1, ANKS1A, MIR4437, ELF2, MMP15, SLC25A25, ENSG00000261348, EIF4EBP3, BKGD, LIN7C, COTL1, LOC124904048, BOD1, LOC122526780, CYP1B1-AS1, FAM227B, CEP89, PRKRA, PART1, LYRM7, ENSG00000258017, KATNA1,
AL354707.1, STX18, ADCY6-DT, LINC01260, CCDC125, ACSM3, GABARAPL1, ENSG00000227775, TESK1, AL359682.1, ELN-AS1, IKBIP, RAPH1, KIFC1, LOC124900372, MEP1A, TERF2, CD274, AP3S2, CD63-AS1, SEC61A1, STEAP2, RAD21, ARL17A, AL645939.4,
STX16, TNFRSF9, AANAT, RN7SL521P, RPH3AL, CDIP1, ENSG00000272662, GAB2, AC012485.1, SVOP, ENSG00000228835, ENSG00000247199, GALNT11, EEF2K, GTF2H2C, ING5, ZNF468, CCS, ENSG00000272298, TMEM203, FRMD1, ENSG00000243044, R3HDM2, SLC9A5, RNU6-237P,
MED8, OLMALINC, ZBTB40, ZNG1E, LIN54, MTHFD2L, UCHL5, ZNF580, NTAN1P3, CD302, ENSG00000253428, NTMT1, NOP14, VPS29, MIR7854, ENSG00000249967, ZNF713, KCTD9, CFAP65-AS1, PARS2, MRGPRF, IGLV10-54, LINC00491, GLIS2, DENND4B,
ENSG00000279840, DHRS4-AS1, ENSG00000223768, CDK11A, ENSG00000271284, TMEM14B-DT, SLX4IP, GRB7, LINC00886, LINC01962, SLCO2A1, SERPINA1, DNPEP, CCDC88A, ZSWIM8, PRDM8, RNVU1-2A, PPP6C, NUBPL, GPLD1, HSD11B2, MVD, MIGA1, MIR5588, CBX3P2,
NUS1, ANKRD11-AS2, MINCR, LINC02366, PHF7, OLA1, ALMS1P1, TLN1, ALDH3B1, MIR762HG, NOL3, KREMEN1, RHOG, SYNE2, ENSG00000178882, LUC7L, YAE1, RNF8, OSBPL7, ITIH4, PTPN11, CASZ1, ICAM3, PECR, OVOL2,
IFT43, SQSTM1, LINC01126, AGMAT, FBXO44, RAB3IL1, POMP, FAM66B, BTBD10, TMEM126A, ENSG00000271991, ENSG00000142539, B4GALT7, ENSG00000264488, SNORD54, AL358933.1, RAB31, AC026202.3, LINC02482, URGCP, RABGEF1, ANKRD17-DT, ENSG00000198948, ENSG00000230570, PC,
TM9SF2, RN7SKP179, CCDC97, ABLIM1, SREBF1, EXOSC8, MTCL2, AC008738.1, PSORS1C1, POLR2J4, PRMT5-DT, COPS7B, ATP23, ABCA6, GGT7, ABCC11, SLC35E1, PYGL, MIR3926-2, AP000894.4, SH2D6, DNTTIP2, AC133552.5, NCSTN, NCAPH2,
RPL12P3, NQO2, AC084781.2, ENSG00000279235, CDK11B, TAB3, ENSG00000213355, ENSG00000261717, FBXL12, RNF39, GRIK4, GRIA2, ZNF664, LINC01547, RELB, ENSG00000250968, RGS9, ARL4A, ZWILCH, HOXC10, TRPV2, ECE2, CPSF3, BCO2, HPR,
BOD1L1, ANKUB1, CYP7A1, TPD52L1, POLR2L, RNF19A, POLI, WDR35, MIR3180-4, MOGS, NHP2, CCDC88B, SYTL1, TOX3, ENSG00000265028, SPAG9, GATAD2B, ENSG00000259467, ENSG00000248926, LINC00339, PTGES3P4, RABGAP1L-DT, LOC101929609, NCBP3, TNRC6B,
PDE4A, C15orf40, MEI1, ZNRF3-AS1, ST8SIA1, ENSG00000273674, VWA8, TMEM231, PTPN12, GINS3, CDK3, FBXO24, SNORD32A, ENSG00000278050, VNN3P, DAB1, PURPL, CCL20, AC093627.3, KIAA0319, SIX1, CCNI, UBA3, LIPT2, CDC37L1-DT,
BIVM, PLAA, SMAD6, PSEN1, TPD52, SCAMP4, C1orf159, TIFAB-AS1, FGD4, CTBS, ACOX2, GOLT1A, ABCA9, MRPL33, PYROXD1, SLC25A46, TBC1D9B, PWWP3A, EIF2B5, TRAPPC5, MAST2, ENSG00000250244, SLC25A32, GOLGA7, VPS53,
LYSMD1, ENSG00000243280, GABRE, PCCA, FANCM, RPRD1B, LARP7, NOB1, MRPS18A, CFAP74, IER3, DHX15, MPHOSPH8, TAOK2, EIF6, TIAL1P1, ARB2A, ZNF292, SH2D2A, RPL22, ITPR2, SRSF10, METTL2B, SLC12A1, LINC02958,
SLC23A1, PARD6B, KIAA0753, PFAS, DTWD1, LRRC37B, STIM2, STRN, SLC2A4RG, GTF2IRD1P1, ANKDD1B, CCDC92B, BOLA3, LINGO1-AS1, NUB1, TRIM34, CEP19, RRP7A, PTPRG, AP001880.2, ENSG00000279407, SPINK1, CLECL1P, BUB1, FMR1,
ADGRB3, EFTUD2, MBD6, TMEM120B, LOC105371083, HACD3, ENSG00000227790, PRTG, GPBP1L1, SIRT1, ENSG00000236021, KIF18A, SP5, AL355297.2, NSMCE1, FBN3, SLC9B1, PET100, CCNK, HELZ, ADGRL1-AS1, TMPRSS6, NAGPA, AKR1B10, TMEM120A,
AL035427.1, ALDH6A1, PFKFB2, EML2, TGM2, LPCAT3, ZFP90, ASXL2, DBIL5P, ENSG00000249673, POLR2E, EPCAM, TIPARP, PTCH1, HOMER1, ENSG00000233008, TMEM51, ENSG00000260018, RN7SKP2, SUCLA2-AS1, SFT2D3, ENSG00000256206, IL11RA, TKT, DNM1L,
AJ009632.2, DDHD2, DNAAF19, SDK1, PPAN-P2RY11, INAFM1, SPTLC1, SBDS, POLN, RN7SL2, ATP8B1, MKRN1, TBL2, CRYZL2P-SEC16B, GHDC, ENSG00000235354, RASL10A, ENSG00000278773, PKIB, NHEJ1, ZFP30, WDR86-AS1, TRIAP1, AP2A2, DDX3X,
SH3BP4, IBA57, ENSG00000258633, PPIF, FTCDNL1, TMEM168, FZD9, CLNS1A, STX7, ENSG00000144785, MGST2, GGT1, AC022784.6, RPA3, LOC124907878, CLIP1, ALKBH4, AC068888.2, IQGAP3, MRFAP1L1, NOS3, ZNF609, PCNX4-DT, TRUB1, ANKRD62,
CHIC2, AC108868.2, ZNF599, NT5M, ENSG00000248161, FLNB, PGS1, POU2AF1, KHNYN, BAZ2B, KIAA0513, TRAPPC14, SPATS2, NDUFA12, RPL3P4, POLE4, SLC35D1, RNF144B, PIGBOS1, TRMT61A, DEDD2, RABAC1, ANKRD16, COPS9, STIP1,
RCOR2, LMO7, SHLD3, ORAI1, RPRD1A, HECTD4, TRMT1, LEMD3, AC008750.5, COPS5, TFAP4, ENSG00000280057, B4GAT1, ZNF827, CHMP1B, AC010504.1, RRAGC, UCKL1, HSD17B3-AS1, ETV2, MIPEP, S100A13, AL354861.3, SPRY2, SMDT1,
CACYBP, CFL1, FER, LACC1, MIR3190, SAMD3, ANKRD13C-DT, AC022498.1, SPCS1, ARG2, EXOC7, LOX, SH3D19, LINC02880, MIR5093, XAB2, ARHGEF17, CAPRIN1, DNAJC2, RND3, GAS5, AP005120.1, AC105046.1, ENSG00000280104, AC103952.1,
ATP6V0B, MON2, AL450468.2, AC083900.1, EFL1, MGAT5, POR, ENSG00000180189, LOC105370409, ENSG00000258539, AL355497.2, ENSG00000257155, CAB39, TAF2, BAZ1A, IGFBP3, CTXN2, SNAPIN, AP1M1, RF02164, ORMDL1, ZNF76, LHX9, ANKRD46, GRSF1,
MGRN1, ARHGEF2-AS1, PRDM10, C1GALT1C1L, DYNLRB2, CCNG1, SMAD3, FXYD2, CTDNEP1, PDGFRB, APOO, MIR4638, MTERF1, CRTC2, ENSG00000228839, C10orf88, SYNCRIP, MAGI1, WDR83OS, SLC12A6, RPS12, CCAR2, GSDME, STAT2, RPL23AP85,
GPN2, PLEKHF1, STAT4, AQP7, ENSG00000270069, ELOF1, AP005203.1, LINC02093, SIL1, SULT1C2, CYP8B1, DOK4, NODAL, RNY4, ENSG00000260213, SPOP, TGS1, HMGB3, PI4KA, C6, SH3GLB1, PPP2R1B, MRPL34, AC005540.1, LIMS1,
ARHGAP12, CT62, ENSG00000228816, ENSG00000233975, SNX1, NORAD, ARSB, LINC01293, YWHAH-AS1, KATNAL2, IL13RA1, MRPL58, WWC1, ENSG00000273155, ENSG00000279988, TEX30, MIR4716, LINC02418, SPATA1, SH2B3, SPIN3, THUMPD3-AS1, RESF1, YIPF3, MARCHF3,
LOC730668, NAA40, PRICKLE3, HSD17B2, RAD51B, RNU4ATAC, ACTR1A, PDGFC, MRPL13, H1-2, HEATR5A, ANKRD1, AL137802.2, ORC6, PLEKHH1, MARCKSL1, ZNF461, PRORSD1P, TEN1-CDK3, SCN1A, ZBTB49, RWDD3, NKIRAS2, ENSG00000283352, FITM1,
ENSG00000132832, STEEP1, BTBD19, CDK5RAP2, TNS3, CYP3A43, TEAD1, ARFGAP3, IQCK, TSPAN4, LOC102724159, SENP7, OVOL1-AS1, ZNF48, ZDHHC9, MECR, SLC29A4, SH2D3A, IBA57-DT, SOCS7, ASCC2, HMGN2, ALG10, MIR3143, HP,
CAPG, COL9A2, ZNF296, METTL4, VASP, CASTOR2, HIPK1, HM13, ENSG00000223398, ENSG00000259235, RGS2, ZFX-AS1, FMNL2, SNORD71, NOP16, NCOA2, TM4SF1, EEF1D, GLRX5, EHBP1, MAP2K4, ZC3H12A, PPP1R15B, VPS51, DBNDD1,
ENSG00000279799, ITPRID2, AC005224.1, ZNF530, SMARCA2, SUCLA2, AC092720.1, MIR17HG, ZNF491, HDAC5, C4orf33, CUX1, ENSG00000267375, GNAL, MBTPS1, EIF3D, ENSG00000259687, LOC124906194, CIMAP1C, MICU3, FAM177B, RNU6-1276P, CALM1, ENSG00000260352, CCNB1,
TRCR1, HMGCS2, LRRFIP2, PAGR1, PLPP6, ZNF442, USP24, SRSF9, PCNT, FRMD4B, GRPEL2, SLC2A9-AS1, ENSG00000203709, ACSF3, TBC1D3P7, KRT8, CCDC90B, ZNF706, ENSG00000236603, ZNF136, DENND5B-AS1, RPL7L1, FIBP, TMEM140, ARPP19,
DCAF8-DT, TRIM40, ENSG00000262772, PCGF3, MIMT1, GTF2F2, METTL2A, REX1BD, AC104695.4, AP001437.1, PRNP, AP001062.2, MAP3K13, ENSG00000237298, ZNF398, BRF2, GNB1-DT, SRGAP1, YKT6, SEPTIN8, AGPS-DT, ATP7B, MMP25, SLC51A, ZSCAN9,
RPL17-C18orf32, LINC00863, TSTD3, MIMS2, TPST1, STX2, FILIP1L, ENSG00000214189, HCG15, VIP, ENSG00000273299, COMMD1, SERTAD2, JAG1, ENSG00000277142, SLC35E4, GTF2H4, KATNB1, C2, SNAP47, JUND, ENSG00000259637, KIFBP, SMARCD2, TMEM181,
ENSG00000259580, CRYZ, NAA80, RO60, AKT1S1, PNRC1, IPO9-AS1, ENSG00000203441, F8, NOTUM, AL008733.1, BACH2, RANBP1, SHOC1, RABGAP1, HGD, PPARD, ENSG00000275981, FUT6, SPC24, LINC01750, BAIAP2, ENSG00000229143, RCAN1, ALG1L1P,
TTC34, CYB5A, SCARB2, EPS15, HNF4A-AS1, RRP12, SULT2A1, SNRNP27, GPR107, VPS33B, RGL2, R3HDML-AS1, COX6C, PROSER2-AS1, CYSTM1, PELATON, INTS6, HISLA, NPDC1, TRPM4, PHF3, COMMD2, CHEK2, ID1, SOS1,
LOC124902723, PHF23, ENSG00000227038, TAP2, PIPOX, NEK7, SACM1L, FZD4-DT, LOC124903372, P3H2, STAMBP, HNRNPA1, ASCC1, ARL14EP, ENDOG, PRPF18, OGDHL, CHMP7, TONSL, YAP1, ZFAND1, AL117335.1, ENSG00000133961, PCK2, ANKRD34C-AS1,
ZNHIT2, DLGAP4, HEATR5A-DT, PHPT1, PSMG3, FAM171A2, SLC61A1, USP47, TCP11L2, MAP2K1, TMEM37, ENSG00000225442, TFDP2, PIP4K2B, BBS12, ENSG00000249763, SLC43A1, EEA1, CCL15, METAP1D, ENSG00000253172, COG1, UBTF, ZFP36L2, AC099509.2,
PEX2, TCAF1, HMOX1, ENSG00000241529, FAM21EP, ZIM2, RAB43, ERCC4, MIR194-2HG, LITAFD, DCUN1D4, GPRC5B, LINC02777, THBS4-AS1, MARS1, APLP2, POP7, RPTOR, NUDT6, ZDHHC18, MBOAT7, EHD4, AL023806.1, ENSG00000251445, CACNA1A,
TOMM20, LRP6, SLC39A1, ENSG00000232334, PIK3CA, UBA2, SNORA78, SUPT3H, TRIB3, NPIPB2, STK25, AC008703.1, THAP7-AS1, FGGY, RPL23AP42, LCOR, UCN2, ENSG00000260874, YBEY, LINC01124, WDR74, FAXDC2, HNRNPR, ARHGAP25, GPC6,
CSF2, NFATC3, PRCC, ZNHIT1, AKAP17A, BAZ1B, DUSP23, PIH1D1, VGLL4, UBE2J2, GALNT8, RAB5C, CCNDBP1, SNHG3, SPATA20, NOPCHAP1, TLE2, C9orf163, HAPLN2, TXNDC17, PDE7B-AS1, ZNF487, AC011815.1, ENSG00000258668, ENSG00000262304,
COPB1, SPTBN1, LINC00921, DUSP11, TP53I11, SUV39H1, CCDC144NL, ENSG00000250678, MFAP1, ETAA1, EXOSC7, STXBP5, PEX39, MTTP, ETV6, ENSG00000231856, PROCR, RNA5SP21, AL731684.1, SF3A1, TRA2B, TEX9, AC131009.2, FTH1, ABCA17P,
C2CD5, CARD10, CBX7, SLC68A1, ETV3, CASP9, TP53BP2, CCDC142, AC108058.1, PKP3, TRPC7, SZT2, C7orf25, LOC124904890, GPX2, HIGD1A, ENSG00000275674, PHF20, AC020891.2, TTLL4, ENSG00000214759, STT3A, EXOC2, TBC1D5, SCFD1,
LSG1, ZNF217, CCT8, JMY, FEZF1, DPH7, STT3B, ZNF101, IL12A, SAR1A, TMEM216, AKT3, SMIM29, KCTD11, SPON2, NR2F6, SHQ1, KLF11, MAPT, ENSG00000266973, ZBTB42, MRPL55, ATF1, ELP2, SNORD58B,
TADA2A, ALG1L2, DAGLB, ATP2B4, OPA1, PKD1L2, LINC02944, ENSG00000255234, HVCN1, AC114956.1, UCHL3, LINC02131, MIR759, MIR3976HG, DECR2, ISG20, LCAT, ENSG00000188850, HDGF, FAM169A, NCOA7, CLN6, TBL1XR1, SLIRP, CUL9,
PDXK, MIR3161, CYP4F11, GPR155, RN7SKP175, DNAJC11, PDLIM5, NCOA3, CCND3, VWC2L, AIDA, ILDR1, CIAO2A, AC242426.3, AL603840.1, DCAF8, ARHGEF28, PRKD3, RGS5, DIAPH1, PITPNM3, RALB, ZNF652-AS1, MCM6, KDM2B,
ENSG00000244513, LINC01775, EBF4, ANKHD1, MCEE, ENTPD1-AS1, ZNF670-ZNF695, LINC02159, AHDC1, SSU72, ENSG00000227175, AP3M2, AC020891.1, POLR2C, LINC00222, DNAJC27-AS1, USP10, CKAP2L, ENSG00000227864, ZMYND11, MIR7845, FIRRE, SLC39A10, YOD1, NIPSNAP2,
SNORD101, SEC16A, MARK4, RAP2C-AS1, MTERF4, ENSG00000163156, ZFP36L1, TNFSF4, AC008764.6, RBM15B, VWA8-AS1, DNM3, PFKFB3, MAN1A1, USP9X, ADAP2, LOC124900409, HEXIM1, MIR100HG, ENSG00000264057, GNPAT, NAALAD2, STMN3, ENSG00000226747, AC107884.2,
GAS7, TRBV30, DPH1, RPS7P1, AC012313.9, ATXN1, CCDC144CP, WRAP53, NDUFS2, BSG, DHDDS, VSTM2A, ENSG00000233487, HOOK1, AJ003147.2, ARHGEF16, EME2, ARRB1, CHRNA3, RGPD8, ZFAND5, ENSG00000259130, SHFL, CIMIP2C, SDCCAG8,
CBLL1, ZNF764, TTC14, EPC1, MAPKAPK3, C5orf47, ENSG00000270316, AC087623.2, ENSG00000196826, E2F4, ENSG00000253196, TMBIM4, BCR, ZNF316, GLUD1P2, ENSG00000248050, HSBP1, POLR2D, UBASH3B, FAT1, ZNF248, TUT7, LINC02259, BAX, NDUFAF7,
SEC13, LOC127814295, ETV4, CSDE1, PUF60, ENSG00000224063, ENSG00000167774, MRPL18, SSBP1, CAMP, GOSR1, SAMD11, KCTD10, ANKRD24, TRMT61B, POGLUT1, NDUFA6-DT, TLL2, LYPLA2, CA2, USP3, LINC01270, UBAP2, CREB3L4, CENPS,
FGF1, BCL10, CCNA2, TLE4, CHEK1, ENSG00000270344, CD37, GLYR1, ZFAND2A-DT, MAG, ENSG00000265257, MAFB, ENSG00000272888, NUTM1, PARD6A, HBZP1, AC022146.2, AC022336.2, AXIN2, AC011445.2, FMNL3, GHRL, GNPDA2, SNRPF, IL1B,
RNF10, RNU6-874P, FOXB1, PDIA5, AC138932.2, LINC01013, VSNL1, ENSG00000227236, TAOK1, ENSG00000230710, ENSG00000188002, SCLY, AL807752.2, TMEM123-DT, PPP2R5A, TAF3, MLLT1, ZNF652, SEC14L5, ZKSCAN2, CCDC91, COX15, LINC02015, LINC00365, IFT46,
CHI3L2, ASB16, PRR18, ENSG00000261220, ENSG00000279423, AK2, MPST, ERLIN2, ATP11A, TRABD-AS1, BLOC1S5, PRMT5, NAGLU, ENSG00000265799, PRC1, METTL16, HSPA2, ERMN, SOX18, SNAP25-AS1, ST3GAL2, RPL21P8, CDCA5, SORD, MNS1,
FOXK2, WDR90, ZNF426, TIGD6, AC064836.3, EPM2A, IGSF23, ENSG00000268744, BACE1, SERPINA11, AC012615.1, AC128709.3, OSBP2, LHFPL5, SAFB, SNRPA1-DT, ACVR1, HNRNPM, UBAP1, SAP30-DT, RNU6-645P, RTF2, PPHLN1, LOC105369187, THUMPD1,
ENSG00000226580, ACYP2, ACTN1-DT, FNDC1, KCTD5, GSS, TIA1, IRF9, RGS20, TTC19, SRP68, MDM4, HEXIM2-AS2, WDR45, MAGI2, TMEM80, KANSL3, PPP1R16A, LINC02351, NEK10, AC091179.1, CHTOP, RPL31P38, RPS6KB1, CTSA,
SHBG, ENSG00000269026, DNAJC19, ENSG00000242073, AL353708.1, TTC27, TBC1D8B, ATP5F1D, LINC02593, MDM2, MNAT1, DLEC1P1, AC067930.1, ENSG00000229715, HNRNPAB, ENSG00000245958, ENSG00000252192, WFDC1, LOC124904769, CNOT8, MBOAT4, RB1-DT, FGFR2, SLC30A6, STXBP5L,
PPIG, H1-9P, TYW3, AL353708.3, ATP6V0D1, CASC9, AMOTL2, ZNF358, HMGXB3, AC009126.1, ENSG00000272921, LTO1, LPAR6, RMP24, RNF41, ENSG00000271040, EIF4G2, ZNF528-AS1, CALML4, PATZ1, LAMTOR1, ENSG00000256632, ZNF575, SMCHD1, EPHA2,
DPH5-DT, AC068724.1, P2RY6, CATSPER2P1, ANKAR, OGDH, ENSG00000255104, CUEDC2, TMEM9, SLC49A3, AC111182.1, DCUN1D5, OTOP2, SLEAR, RBBP9, FAM228B, GAL3ST1, ENSG00000250815, DSG1-AS1, RSPH10B, CEP120, H4C3, CUL4A, COX7B, PROC,
PLCXD1, FCF1, CRAMP1, ENSG00000212978, MARVELD2, SNX18, SLC6A6, MYEF2, ABR, ZNF740, HEXA, PBRM1, ENSG00000186854, ANAPC10, UIMC1, AC099508.1, LOC124904154, MGAT4B, C5AR1, ENSG00000273047, LRRC37A3, LINC02097, NSL1, AC017002.1, SEMA4C,
CSF3, KLF7, PSMD3, ENSG00000218617, BCAS3, SLC39A11, MAN1B1, SLC2A8, RBMS3-AS3, SLC25A51P4, MRPS26, S100A2, CNIH4, RESP18, LMBR1L, AFF4-DT, ZNF106, VIRMA, CTDP1, APBB2, TMEM242, HEMK2, TMED8, SDR39U1, DAZAP1,
TUFT1, AC068675.1, RPUSD3, DCTN1, ENPP7, MIR4500HG, PITX3, PTMA, LINC02118, MAP3K8, PDCD6, LDLRAP1, FNTA, CCDC66, PGRMC2, ZNF337, RUNDC3A, SSR1, NOP58, GOLGA7B, AVPI1, LYRM9, INO80C, AP003064.2, LRIG1,
PCBD1, ENSG00000260927, PCYOX1L, MZT1, CMTM8, INTS7, ENSG00000228015, UBXN11, FBXO2, C9orf78, CSK, TMEM51-AS1, LOC105372295, TAF1B, FPGS, ENSG00000227482, SKA1, FAAH2, AP2M1, ICE1, MFSD1, FAM47E, KAZALD1, AC027682.4, ENSG00000231113,
ZNRF2, USP7, ZNF805, CHRNB2, ENSG00000255513, ASB1, ENSG00000230185, RPS6KC1, TIMM17A, RPP21, ENSG00000253047, ZGRF1, ATP5PF, NKAPP1, CDK7, FOXN3-AS1, ZCCHC4, ENSG00000225760, RGMB, CFAP52, BBS9, EIF3B, ENSG00000228616, ZSCAN5A, LOC100505985,
CHID1, GBA2, CDKN1B, MPPE1, ANKRD17, CPEB3, SYBU, ELOA-AS1, ANXA9, NR6A1, ZNF569, RAP2C, UBE2V1P4, ENSG00000251161, NECTIN1, LRRC59, CNIH2, DPM3, ASPSCR1, AC145285.3, CHD9, PPIB, TTC3, SPMIP10, HSP90AB1,
SANBR, ALG3, RGS4, VCAN, ENSG00000241295, ENSG00000273345, TMEM212, NCK1-DT, LOC101927822, ENSG00000264300, RERE, RNA5SP60, RNF216, DEMA1, ABCB9, LOC102723324, CAV1, PDE9A, MYO18A, HSPE1-MOB4, PIGH, DAP-DT, MIR4672, ARF3, RAMP1,
EXOC3, ZNF329, SZRD1, ACE2-DT, SYNJ2, DDB2, SPG11, LEPR, LINC00620, MAPRE3-AS1, LOC100652967, LOC100505942, AL157371.1, TOLLIP, ACSL6-AS1, UGT2A3P7, AP003128.1, NACC1, FBXO46, MC1R, BSN-DT, URI1, ZNF670, ENSG00000250247, CPSF1,
ENSG00000214646, ENSG00000253695, ZMPSTE24, NOTCH2P1, C1orf52, RFC3, SENP5, NKAP, INTS6-AS1, SNHG7, NDUFS1, LENG9, LOC105369167, ZBTB35, PRRT1, POGLUT2, ROMO1, FMN1, ENSG00000269859, TRIP12, ENSG00000264538, FZR1, RPS23, TMSB10, MTX1,
C19orf73, TM4SF5, ACBD5, BTBD18, SSR4, ENTPD3-AS1, IDI1, ACTR3, JRK, RANBP2, NGEF, OLFM1, ENSG00000268400, MIR5694, MTA1, LINC02579, FRG1-DT, AFF4, MIR9-3HG, SLC44A1, TNPO2, MAPK11, TAF1, ZNF354A, TJP1,
UQCC4, SENP8, PSMD5, ZNF616, UTP3, ENSG00000256500, SRP72, ELOVL2-AS1, HSPA1L, RASD1, HDAC10, AL136376.1, AQP3, POM121L2, CCDC157, TRIP13, SOD2, TAF4B, MFF-DT, ASNSD1, TFEB, AL354813.1, CDV3, YTHDF3, AP1S1,
PPP4R3B, DEAF1, LRRC1, TMEM127, CXCL13, RPL21, ANKRD42-DT, CTSC, SLC36A1, RAB11FIP4, ARHGAP24, ENSG00000255951, RABGAP1L-AS1, TTC9C, ENSG00000258887, TBCB, CPS1, RANBP3, GTF3C3, APOBEC3D, VMP1, ENSG00000266575, MIR4531, QTMAN, CACNA2D4,
SCD, MCHR1, UGCG, MAHAC, TDG, SHH, CAPRIN2, NBPF25P, ZBTB1, ENSG00000181135, ALDH1A2, KIF16B, HYKK, CIRSR, CCDC186, RNU1-6P, PRPF40B, MATN3, H2AC15, EHD2, RNASE11, RBMX, PTGES3, SERAC1, EPC2,
PLEC, ANKRD29, EHD4-AS1, RN7SL648P, ENSG00000229155, DDX17, RXRB, SLC9A1, AP1S2, PPP1R12C, CLCN7, ENSG00000272980, CUEDC1, RAD9A, AC103563.2, PSMD9, MUC1, SMYD2, ZMYND15, IRF2BPL, AL390294.1, SMYD5, ENSG00000268750, SLC1A5, ENSG00000264404,
AGXT, KBTBD6, SETBP1, HNRNPUL1, ZNF570, REPS1, ENSG00000267140, OMA1, PDPR, ZFAND2B, ERAP1, GORAB-AS1, ABHD12, ZNF234, PRKACB, CCL3-AS1, ENSG00000267314, MARCHF4, CD22, ENSG00000231547, ENSG00000235501, LOC100507250, HS1BP3-IT1, LINC02410, RALGAPA1P1,
TINAGL1, ADD3, AC022706.1, AC116025.2, MICU2, ENSG00000224579, ENSG00000236318, CAPN10, HNRNPUL2, ARID1B, SCRIB, IFITM2, MRTFA, KLC1, STARD3, ENSG00000249262, RGL1, MMS19, LRCH4, FUNDC2, ASTN2, ENSG00000254678, CRIPT, RMND1, ENSG00000221990,
ASL, UBB, RNA5SP397, RRP8, GAPDH, CIAO3, ENSG00000218261, ENSG00000213888, FMNL1, PSCA, COG3, TNFAIP2, TMEM179, DDX5, AC233992.3, PFKM, TLCD3B, ZNF134, CNNM3, MED11, ENSG00000231988, INTU, NPM1, VTN, EEF1AKMT2,
ATXN2L, TTC5, SEPTIN10, LINC03051, ZNHIT6, ENSG00000273171, LOC124904613, AC005972.3, ELK4, LINC01909, H4C8, ATP5MJ, ZSCAN22, OLFM3, DCPH1, ABCC5, ENSG00000236514, RPL18A, SKA3, RNU6-2, TIMM13, GREB1, DEDD, BAG5, AC009163.7,
STIL, AP4S1, CHD6, RARS1, AC093503.1, TOR1B, IFTAP, CSTA, TSPAN10, TSG101, SRSF11, CAMKK2, ENSG00000230118, ZNF284, ZSCAN2, HACD1, RPGRIP1L, PRKAG1, KCTD18, POLG, PHRF1, PDF, MSI2, GLUD1P3, CYB561D1,
FGF21, ATF6-DT, ENSG00000275198, SORL1-AS1, NEIL2, ENSG00000267335, ZBTB38, ENSG00000267261, XPO7, AL109945.1, CHCHD7, MIR5091, FO704657.1, THAP7, ENSG00000248101, ZNF649, ENSG00000274605, PGC, CTR9, TDRD7, ZFPL1, TCERG1, PSMD6, RAB5A, HTR1A,
USP39, CNOT10, TUBA3FP, SPRED2, NEAT1, ENSG00000260678, AKTIP, DNAAF5, ENSG00000224505, KBTBD8, DACT3-AS1, AIFM2, RUSC1, SGK1, LOC101929408, NMT1, C12orf76, MOB3A, H2BC17, PTTG1IP, INO80D, CRK, ENSG00000259251, SNORD60, VAPA,
ENSG00000228801, ENSG00000257355, SF3A3, PPA2, DDX56, FANCI, TRIM74, LARP1, BRMS1, KIAA1549, LINC01145, DDX3P2, CACUL1, BCAS2, ENSG00000253552, EOLA2-DT, ENSG00000273432, SERPINB8, POTEF, COQ8A, IFT74, HDDC2, SPOCD1, USP54, LRRC28,
ROBO3, LETM1, NOP56, ITGA9-AS1, CCNG2, AL096828.3, EIF1B, IGHV3-57, ENSG00000280020, EXOSC6, PER2, ZNF326, ENSG00000253633, CAPN5, ENC1, PDIA3, AL355472.2, AKIP1, IRAG1-AS1, MIR210, AC244453.2, MFAP3, BICD1, SHC2, TARS3,
GRK2, CCDC134, DCP1A, ENSG00000226819, ENSG00000279140, PRDX4, ENSG00000250222, G6PD, GATAD1, RPL13A, TOMM20L, OAZ3, RARB, MRPL12, MAP4K3-DT, ENSG00000267047, ENSG00000230310, GFI1B, MIR6853, UBXN2A, AC009509.2, ENSG00000280571, CREG2, SNRPB2, CHCHD4,
TSPAN1, CAMK2G, MYOM2, FAIM, ERLEC1, ATP2B1, LEMD2, ENSG00000258881, TEAD4, RARA, ERICH1, AL008718.2, PPP4R2, SLC25A15, SNX30-DT, ENSG00000171714, L3MBTL1, CTNS, IMPDH1, STK10, RNF2, ZNF546, RNF43, LOC105371240, ENSG00000215158,
TMEM219, ATXN7L3B, RAP1GAP2, ERCC6L2, TMEM14C, ENSG00000233098, SCG3, FAM133GP, DNMT1, SLC2A1-DT, CCDC12, WBP4, NUP54, CPAP, LOC124904411, ENSG00000258658, NFKBIL1, LINC01549, ENSG00000257327, ABCB10, RNU6-563P, RCE1, CDCA7L, GLRX3, TACC1,
DNAJC10, KCNS2, AL132712.1, CPS1-IT1, ENSG00000268858, AC010336.2, RAD9B, MAPK1IP1L, CA8, AP001781.1, OTUD4, RMRP, DMGDH, HYAL4, PRMT2IP, METTL8, CMPK1, ENSG00000214439, MTX3, UROS, U2AF2, VESTAR, ENSG00000251164, MDH2, ZMAT2,
SGTA, AC012313.7, AC068473.5, NUCB1, ENSG00000246250, DGAT2, RPS6KA3, CLN3, H2BC15, CNP, ENSG00000225650, SLC17A6, PDSS2, DLEU2, RHPN2, ENSG00000213946, RNF185, SMARCD1, PIGG, PSMA7, CBR4, SRCAP, DOP1A, CFAP57, ENSG00000283586,
SNRPD1, IL10RB, TOR1AIP1, SLC39A8, SYT7, MCRS1, ENSG00000280734, ENSG00000261071, IRF2BP2, MOGAT2, SPAST, IGDCC3, LRP10, MIR3663, LINC00467, COMMD3, USP3-AS1, AC008121.2, PTBP3, GCNT2, AC011466.1, TNFRSF10C, DDX18, ZMIZ1-AS1, GTPBP3,
MCM3AP-AS1, ATF2, SPINK9, TRIM13, SERGEF, STT3A-AS1, ZER1, USP2, DNAJB5, B3GAT3, MTAP, ENSG00000274430, ENSG00000259054, KANK4, PDCD5, ARPC3, PSRC1, ACSL4, ALOX12B, SNHG20, ENSG00000274086, MIR5787, TVP23C, INTS1, ATAD2,
SPEF1, NACA, ENSG00000279283, UBE2Q2P1, SNHG21, ENSG00000279613, LRRC75B, UBL7, LINC01089, SRP54, USP34-DT, ENSG00000247317, ITGB1BP1, MYLK, KLHL17, ENSG00000267110, CDR2, BTD, ZNF174, NEBL, NOC4L, THAP3, RBM4, PDPK2P, MTSS1,
VPS13C, COP1, ENSG00000283156, ENSG00000275161, WDR43, AC080013.5, CRCP, MTHFD1L, LRRC8A, FANCA, CITED2, POLR3H, RREB1, MYOM1, FERMT3, WWC2, SLC25A39, CACNB1, ATF7IP, FADS1, ATE1, LZTS2, AC124861.1, TAFA5, MTG2,
MRPL1, SMIM14-DT, SUPV3L1, IGHMBP2, CAST, ENSG00000237193, BEND6, HIBCH, HNRNPH3, MED18, C19orf47, LONRF3, RGN, ZNF879, NUDT13, ODC1, AC005823.2, ELMO2P1, ELF1, RAB17-DT, EIF4A1, TSGA10IP, RTBDN-AS1, AC017083.1, AGK-DT,
MICAL2, PTPN4, ADRM1, PA2G4, LMO3, GNAS, NET1, CRY1, ENSG00000267530, ENSG00000203804, UST, OAS2, CDC25B, A3GALT2, ABHD6, GTPBP1, LOC105371773, EPHB4, USH1G, RAB17, USHBP1, FOXP1, ENSG00000230515, RSBN1, RNU5A-1,
ENSG00000248461, ENSG00000281656, ARL8B, ENSG00000206828, LIMK2, ENSG00000280987, HIPK1-AS1, LINC01671, ZNF581, ANKFY1, FAR2P3, ID2, TXNRD1, BTC, UBE2N, WDR73, SCTR-AS1, POLQ, GLDC, DFFA, AC013394.1, ENSG00000272931, SOCS2, ARAP1, TSR3,
AL162258.2, EFR3B, AP002761.2, EEF1B2, ASB8, KDM2A, PRSS22, KCNQ1OT1, ENSG00000276784, MED13, ENSG00000267360, LINC00345, ENSG00000275386, NDUFA9, SMG5, YIPF5, ENSG00000232909, ADA, PPIH, PCGF3-AS2, ABCD4, CST3, COPS8, PSMA6, ZFR2,
SMURF2, PROX1-AS1, ENSG00000226330, PPL, DUSP14, HAUS5-DT, CCL16, GSTZ1, PPP5D1P, MED4, HSPB1, PACC1, AL160313.1, CCDC13, NFKBIA, PPP6R2, NAT9, CDH23, LRP2BP, SLC35H1, AC243585.2, COX16, TREML1, PPID, AL163953.1,
ENSG00000279048, PHLDB2, PARL, DHX33, ENSG00000247844, RBCK1, CARNMT1, MIR549A, ENSG00000272146, VASH2, FANCL, ENSG00000279859, NSFL1C, A1BG, ZKSCAN8, AC016738.1, AAR2, TMEM65, ZSWIM6, ENSG00000273734, F7, RLIM, KCNAB2, ERVK3-1, SUGT1-DT,
TTC31, OVCA2, MEG3, MBL2, CDYL2, DCP1B, DNMT3A, LOC100506405, ZNF644, ENSG00000146147, LTAP1, CDC23, MED9, SLC46A1, ERCC1, CCDC191, FBL, MMP2, ATP5MGP3, CCDC174, HCN3, ZBTB33, SCAI, ENSG00000235685, RBM22,
AC134682.1, SEPTIN11, SLIT3, SLC27A5, SPRYD4, NAPG, GAREM1, ATG4C, CKAP5, CTSB, VPS4B, SCRT1, ATG3, USE1, LRRFIP1, AC136443.3, COIL, IL4R, TMEM39A, TMEM217, COQ8B, SENP3, TXNRD2, SSBP2, GTF2IP12,
SARS2, AP1G2, RPL4, EML1, NSUN4, C1orf174, PLSCR4, CLCA3P, SKIC2, AC004233.1, NDRG4, MRPL21, AKAP1-DT, WARS1, ADAM17, RN7SL346P, CLPX, SLCO4A1-AS1, ZSWIM5, ENSG00000259699, SPIRE2, VPS11, ARFGAP1, AC127024.2, ENSG00000250519,
RAB32, R3HDM2-DT, ENSG00000258465, NRL, GORASP2, CEBPB, ZNF703, CITED1, VSIG10, TMED7-TICAM2, AC074286.1, RNF128, BDNF-AS, ENSG00000280028, B4GALNT1, FRYL, E2F2, AARSD1, B4GALT2, SYP, UBFD1, KDM6B, CYP20A1, UBE2Q2P6, WDFY1,
ENSG00000230284, ENSG00000280890, ENSG00000267852, AC027288.1, BOLA3-DT, ZNF544, AL807740.1, ATP1A1, DGKA, ENSG00000235079, BCAT2, POLD3, LINC01820, TRAM1, LRBA, SNHG29, GIN1, CCDC59, ENSG00000273049, THBS3, LACTB, NFE2L2, HAL, GJB1, PJA2,
TBCC, H2AZ2-DT, WDR91, MYCBP2, MAP4, MED24, MTIF2, RAP1GAP, AP3B2, C6orf47, KIAA1191, LPP, RAD18, FSIP2, PIK3C3, ARMCX5, TTC39A, RPL34P29, THBS4, HECA, MANCR, DDIAS, LINC02950, ATP2A3, FRK,
ENSG00000277653, AC114401.1, AL360270.3, LOC124904721, BMS1P1, ANKRD2, HNMT, RTN2, TRAF7, KPNA1, UBE4B, AC068025.1, SLC5A9, STIM1, MAP2K3, ENSG00000259053, ATOSA, RAB4A-AS1, HLA-A, ZNF799, ENSG00000247324, FREM1, ENSG00000230438, IQANK1, AKAP10,
RTN4IP1, LRRC37A5P, GDPD2, KCNJ9, MIR4727, RPL36, OLFM2, H1-10, NCOR2, PDCD6IPP2, TSKU-AS1, UAP1, TJAP1, PRIM1, C17orf58, TM2D3, TREX1, ASF1B, TNFAIP3, ENSG00000255198, FA2H, POMGNT2, NQO1-AS1, TRBV14, ENSG00000250644,
ZNF416, DENND3, NAT1, ALDH3A2, HNRNPLL, AC005828.4, OSER1-DT, AL358613.2, CALM3, CTNNBL1, ENSG00000196605, RAI14, RPL4P6, SAT2, ZNF81, SOCS3-DT, LGR5, ITGA6, GPR156, AC113146.1, RNF183, RAB40B, ATP1A1-AS1, AKAP11, ENSG00000250061,
GUSBP11, TMEM150B, ENSG00000267750, NUDT15, AC084018.1, AQP10, PHKB, AC008735.2, ZC3HC1, PTHLH, AC125494.1, YBX3, BRAF, RNU6-9, IL32, CHERP, AC133919.2, AMMECR1L, ISLR2, AC123595.2, UBE2B, WDR25, ZNF277, FAM13A, TADA1,
MCL1, CTNND1, ENSG00000266997, ENSG00000124224, ENSG00000225806, PJVK, EMG1-1, ZNF318, C10orf95-AS1, ENSG00000279663, HTR5A, ENSG00000259078, KIFC2, RBM47, C7orf57, ADCY4, AF124730.1, DYNLT2B, NFATC2, PPIL4, COX8A, KCNE3, LONP1, C8orf33, MAFK,
CRIM1-DT, ENSG00000220804, MAGOH, SP7, SUPT5H, RPS10, DLG2, TXNDC12, PDGFB, ENSG00000233225, ENSG00000214106, IFT122, CNN3, TSPEAR-AS1, PIK3C2A, RRP15, ENSG00000141858, VDAC2, LCDR, NFIA, TRAPPC10, H2BL1P, ERH, ATP5MC3, ATG14,
WTIP, LINC02210-CRHR1, RNF139-DT, EIF3I, AL645608.1, MORF4L1, SLC38A6, FRAT2, RAF1, ENSG00000237879, MED15P9, LINC03100, CRYGD, MRTFB, ENSG00000260714, SH3BGRL3, AAMDC, SLC25A10, ZNG1F, ABCG1, ARRDC2, EEFSEC, CREBRF, Z94721.1, NOD1,
ING1, PRO1804, MCM7, RNF207, DZIP3, ABHD17A, ARL5A, PRPF4, RETREG2, ACSL5, PON2, ENSG00000260608, AGAP1-IT1, ENSG00000257512, AP000769.2, BCKDHA, ENSG00000280217, KDM4D, SCAMP3, CYBA, ZNF503-AS1, ENSG00000235084, COL27A1, RADIL, TIMMDC1,
RNF216P1, WDR46, UBR2, SLC7A9, ASAH1, SYN3, ETS2, AC006116.6, EPHX2, VTRNA1-1, VARS1, RPL21P116, TSGA10, LMO4, GEMIN4, Z93930.3, AL161668.4, SERPINA6, LPIN2, DYNLT3, MTMR12, ZFP36, FAM43A, KAT2A, NSUN6,
ABHD1, FAM135B, POLR2M, PPM1N, ENSG00000268133, NKAIN4, MZB1, THADA, LINC02541, STAG1, VPS50, LMTK2, ENSG00000231334, AL592494.2, PTDSS2, CCSAP, LY6G5C, CISH, AL117379.1, PSMD7, SUDS3, ADAMTS13, ABT1, AGFG1, NMUR1,
ENSG00000266202, ENSG00000261691, ZNF253, NPHP3, ALYREF, CHCHD1, CLDN1, PEG3, PWP2, TMED3, C1QTNF1, LMNTD2, AC104187.1, KIF20B, NUP50-DT, RBL2, DGKG, RNF130, GPR78, ALKBH1, SLC8A2, ETHE1, ADRA1B, MRPL28, PDE1B,
RBM34, ARMC5, ABCA3, SCARA3, ESYT1, ENSG00000275646, ABHD4, CDC73, AC018761.2, TMEM86B, AC111149.2, IPO8, LOC105377329, ENSG00000251026, ENSG00000226209, SSU72-AS1, FCHSD2, HES6, ENSG00000280239, NR1H3, SMIM15, NOMO1, ENSG00000262801, ENSG00000197943, PON1,
NEDD4, SDAD1P1, YARS1, CNPY4, HEXIM2, RBPJ, AEBP2, LOC100422188, ZNF28, KCTD14, PARP16, EXOSC5, PTBP1, ZNF532, ITGA2B, CDKN2A, SMTN, SYMPK, METTL9, ARSF, NRBF2, ENSG00000235237, BTBD3, ZNF451, IZUMO4,
C4BPB, RPL10A, HPS1, LRSAM1, IFT140, GPN1, SMC3
